Gene list: nuclear body (GO:0016604)
Species: Caenorhabditis elegans
Database: WormEnrichr library GO Cellular Component GeneRIF Predicted zscore
Set type: genes predicted for the term from their co-expression with genes already linked to it

Genes (200):
tag-120, igcm-3, pmk-1, his-72, cec-1, Y54E10BL.3, dpy-27, rer-1, irx-1, W09G3.8, ags-3, cox-5B, jamp-1, slc-25A10, let-607, skr-21, kal-1, let-19, T14G8.3, garr-1, F19B10.1, tsp-9, fkb-1, lpl-1, lin-66,
fbxc-51, R02D5.1, C33D9.6, F57G12.1, srlf-15, F18A11.2, lsm-3, lnp-1, nra-3, bet-2, F13H10.8, EEED8.15, F09C8.2, pbrm-1, F59C12.3, hmg-1.1, F46C8.3, C06A6.2, hil-3, atp-4, wdr-46, arx-6, C27F2.4, Y39A1A.3, R10E11.6,
T06D8.2, F29B9.11, kin-19, Y43F8C.7, apl-1, bath-9, exc-4, F54E7.9, F33E2.5, B0286.1, cmd-1, dct-1, lig-4, T22B7.4, B0507.2, vha-19, K04B12.2, arx-3, gldi-4, rab-14, cyd-1, T28F4.1, his-24, F13C5.5, bli-5,
gei-4, nhr-25, R08D7.7, goa-1, F57A8.1, nova-1, pdcd-2, F33G12.6, flcn-1, inx-2, Y49F6C.2, hrpa-2, lgg-2, F41E6.5, sek-3, pha-4, fox-1, sdhb-1, copz-1, smut-1, C06E1.1, cox-5A, vha-14, kin-20, skr-19,
VB0393L.2, let-60, F52G3.1, nhj-1, F13C5.2, casc-3, C05E11.3, eat-16, sucl-1, T24B8.3, ergi-3, F43G6.4, arrd-25, dhhc-10, C53D5.5, Y18D10A.2, unc-62, R12E2.11, let-381, nuaf-6, fnta-1, cls-1, ceh-20, sdn-1, lin-26,
math-41, Y54G11A.9, dsh-1, C40A11.3, R10E4.1, C05C8.5, rcan-1, idha-1, rib-2, epc-1, ldb-1, apb-1, ptp-4A2, scm-1, hpk-1, cey-1, cst-1, nex-4, lin-40, unc-112, C34B4.4, rsbp-1, selt-1.1, vha-3, unc-97,
pqn-53, egl-9, T24B8.4, snr-7, wht-1, mig-2, mig-15, ced-10, elof-1, ceh-13, dnj-14, Y69H2.1, W06H8.6, C16H3.3, epg-9, pptr-1, mag-1, mig-10, C28H8.2, ceh-16, obr-3, F54C9.14, snr-1, vha-8, dgk-2,
mgl-1, vab-23, efhd-1, C36E6.2, mnp-1, B0393.8, maea-1, iff-2, ain-1, vha-2, C17H11.6, arf-1, somi-1, hmg-11, sec-24.2, cox-4, syx-3, puf-9, dhcr-7, cTel55X.1, lsy-22, T28D9.1, epn-1, lap-2, flwr-1
